microRNA set: Liver Diseases Alcoholic
Species: Homo sapiens
Database: miEAA, miRWalk Diseases mature

microRNAs (1):
hsa-miR-212-3p
